Organism: Homo sapiens
Source: Enrichr library BioPlex 2017
Set type: proteins that physically interact with the named protein or belong to its complex
Resource: http://bioplex.hms.harvard.edu/

Genes (13):
APBA3, C16orf54, CDH5, CDH8, CLEC11A, CTNNA3, FGFR2, HAVCR2, KCNJ5, MRAP2, PTGER3, TACR1, TMEM52B

Gene list: PKP4
